Relations of Homo sapiens C3P1 in curated interaction databases, through Pathway Commons

C3P1 interacts with ETV3 (IntAct/BioGRID) [PMID 35140242]; FOXO1 (BioGRID) [PMID 36964488]; PRNP (BioGRID) [PMID 36543142]; RAF1 (BioGRID) [PMID 36244648].